Transcription factor: ZNF850 (zinc finger protein 850)
Species: Homo sapiens
Database: ChEA3 tissue library, all tissues
Content: genes co-expressed with the factor in samples of this tissue

Co-expressed genes (300):
ZNF793, ZBTB8B, SLC35E3, CA5A, RPS6KA5, RP5-1000K24.2, C15orf40, ZNF70, FAM221A, ZNF556, TSLIG3C, TCF23, RP11-307A17.2, ZBTB8A, METTL2B, AP4S1, ZNF8, C4orf36, ZNF506, OPHN1, CHST12, ZNF891, ZNF347, SAG, ZBTB25,
CCDC150, TRIM73, MPV17L, RP11-566K19.12, MCF2L2, MORN3, HINFP, ZNF829, TSPAN10, ZNF814, SLC25A16, ZNF26, RP11-286N22.8, HERC2P8, ZNF726, OPA3, USHBP1, OLA1P3, ZNF713, GEMIN6, METTL21A, ZNF766, NMNAT1, ZNF431, HERC2P5,
C2orf81, HELB, PEX26, HAP1, HCAR1, NANOG, GABPB2, IZUMO2, GLB1L3, ZNF445, WTIP, ZNF788P, C2orf92, UBXN2A, USP8, LRRC57, ZNF774, ORC4, AC156455.2, RP11-331G2.6, CFAP97D1, GJC1, AL354828.2, C5AR2, L2HGDH,
KIN, PCDHA4, CCDC122, NPFFR1, ZNF121, CMB9-22P13.1, CMC2, TCEANC2, RP11-1348G14.1, LCTL, AGO3, PKD1L2, RP11-153I24.5, XPNPEP3, RP11-804M7.1, ADAMTSL3, PDE6A, TMEM192, SMAD2, CTD-2521M24.4, KCNG4, MMS22L, ZNF587, ZNF273, TAF8,
GTF2IRD2, WDPCP, GOSR1, SPIRE2, P2RX5-TAX1BP3, OR7E94P, KPNA5, ZNF486, CHAF1B, RILPL1, TRIM72, FOXL2NB, OLA1P2, MTFMT, EBPL, ORC6, RP11-586D19.1, ZNF383, GATD1, RP11-648O15.1, OPRD1, TCTN2, RPP14, DAPK2, PCDHA9,
CCNB3P1, GNRHR2, ZNF791, EFCAB11, AFG2A, ZKSCAN3, CRPPA, DISP2, ZNF283, ZNF716, TOGARAM2, CENPK, TMEM266, OR7D2, CDKL5, ZNF382, DAND5, TLCD2, SHISA9, SPRYD4, ZNF665, TERB1, KCNE4, FBXO48, DFFA,
ADGRD2, ACBD7, ZNF101, TMEM213, NOL9, ATP1A4, TMEM145, ZNF519, CYSLTR1, SLC9A4, RP11-2I17.1, ZNF554, ZNF99, ELOCP33, RPS6P20, C1orf167, DNMT3A, CATSPERG, ATP6V0A2, FUT2, DNAL1, FAM241A, PIF1, AC009967.3, AC073065.3,
TMEM212, KCTD19, FAAP24, ASB3, RPAP2, NEDD4, ZNF714, YWHAQP5, SPACA6, XRCC2, XKR9, KLHL33, AC110926.4, RP11-10O17.1, C2CD3, PSPN, CABP4, LRIG2, BCAS4, CTD-2547L16.3, TSSC2, ZNF527, SLC60A2, KIR3DX1, MOGAT3,
CYB5R5, ARHGAP28, CRX, SH2D3A, INPP5B, CTC-281F24.3, MPLKIP, ZNF483, TMEM45A, RP11-153M7.3, FTO, CHST6, ZNF620, SBF2, ZNF626, GPALPP1, C17orf75, MTND2P12, RAD51D, ZNF724, PTGR2, ZDHHC24, MDM4, VSIG1, SEC14L4,
NUGGC, SKA1, SUZ12P1, ACOT11, PPP5D1P, LYRM4, ZNF675, HNRNPA1P54, MTND4P30, CFAP92, ZFP42, LINC02210, MAPKAPK5, ZNF785, FAM110D, FBXO27, PACRGL, RASGRP3, NEK5, CEACAM22P, HDIP1, RP11-266I3.1, PDE4C, DRC8, SPC25,
SCAND2P, ZNF557, ZNF674, PRR19, ZNF835, TOR1AIP2, MANSC1, IRAK1BP1, LHFPL5, ATXN3, MGC2752, PCDHB1, MSH5, ABCA9, PAAF1, IGHVII-30-43, CYP3A43, ASPA, AP1M1, SFT2D2, TMEM105, MKRN9P, NCMAP, SLC27A5, POLR2J3,
RP11-15G8.1, RP11-111M22.2, ZNF843, ZYG11A, CNR2, LRRC36, SEC14L6, TTC7B, PGBD4, AP003068.18, AS3MT, CSPG4P12, RP11-169L17.3, MIPOL1, METTL2A, DOCK8-AS1, TRIML2, INTU, FAM228B, PDE12, SFXN2, ZNF90P3, CEP76, STPG1, HYKK
